gga-miR-6568-3p
Gallus gallus, miRDB v6.0

Method: targets predicted by MirTarget, scored from 50 to 100; a score above 80 is most likely real

Predicted targets, score 80 to 90 (43):
ACP2, AMACR, ARHGAP10, ARL14EP, BRPF3, CD81, CLMP, CNKSR2, DHX15, FAM78A, FBXL17, FBXO30, GOSR1, HN1L, IL13RA1, IRX2, ITGB1, KIAA1671, LOC107051846, MESDC1, MEX3A, MFSD1, NTNG1, PA2G4, PCDH20,
RAB6A, RBM38, RIMS2, RPS6KB1, SLC35A5, SLC38A2, SLCO5A1, TAPBPL, TATDN3, TIFA, TMEM164, TTPAL, TUBGCP5, UBAP1, USP24, YIPF6, YY2, ZBTB34

Predicted targets, score 90 to 100 (25):
- FRY (FRY microtubule binding protein)
- DYNLL2 (dynein light chain LC8-type 2)
- MAP4 (microtubule associated protein 4)
- RFKL (riboflavin kinase)
- BSDC1 (BSD domain containing 1)
- IRS4 (insulin receptor substrate 4)
- HECTD1 (HECT domain E3 ubiquitin protein ligase 1)
- CDC2L1 (cell division cycle 2-like 1 (PITSLRE proteins))
- PTBP2 (polypyrimidine tract binding protein 2)
- TWIST1 (twist family bHLH transcription factor 1)
- USP9 (ubiquitin specific peptidase 9)
- CTNND1 (catenin delta 1)
- PPP6R3 (protein phosphatase 6 regulatory subunit 3)
- DDB1 (damage specific DNA binding protein 1)
- GPI (glucose-6-phosphate isomerase)
- EIF4G2 (eukaryotic translation initiation factor 4 gamma 2)
- ZNF800 (zinc finger protein 800)
- ZFHX3 (zinc finger homeobox 3)
- PLRG1 (pleiotropic regulator 1)
- DOK7 (docking protein 7)
- SLC5A12 (solute carrier family 5 member 12)
- CDKN1B (cyclin dependent kinase inhibitor 1B)
- FAM171A1 (family with sequence similarity 171, member A1)
- HDGFRP3 (hepatoma-derived growth factor, related protein 3)
- IST1 (IST1, ESCRT-III associated factor)

Transcript models since retired from RefSeq, score 80 or more (42):
XM_004935581, XM_004937021, XM_004949174, XM_015273318, XM_015276339, XM_015276819, XM_015277444, XM_015278293, XM_015280725, XM_015281327, XM_015281331, XM_015281992, XM_015281993, XM_015282981, XM_015282982, XM_015284293, XM_015284294, XM_015284303, XM_015284603, XM_015286162, XM_015286311, XM_015286315, XM_015286320, XM_015286329, XM_015286332,
XM_015286338, XM_015286341, XM_015289410, XM_015290737, XM_015290738, XM_015292954, XM_015293646, XM_015294751, XM_015296863, XM_015296864, XM_015296865, XM_015296866, XM_015298723, XM_015298724, XM_015300047, XM_423809, XM_424842
